subtelomeric heterochromatin formation
Bos taurus, Gene Ontology annotations

The compaction of chromatin into heterochromatin at the subtelomeric region.

Identifier: GO:0031509
Synonyms: chromatin silencing at telomere; heterochromatic silencing at telomere; subtelomeric heterochromatin assembly; subtelomeric silencing; telomere chromatin silencing; Telomere Position Effect
Parent terms: is a constitutive heterochromatin formation
Aspect: biological process
Evidence codes: IBA biological aspect of ancestor; IEA electronic annotation

Genes annotated directly (1):
- SIRT1 (sirtuin 1): involved in, IBA

Genes annotated directly: involved in, IEA (5):
ATRX, DAXX, HAT1, RIF1, SIRT6
